Organism: Homo sapiens
Source: MSigDB 2026.2.Hs, GO biological process

Members (13):
- CTNS (cystinosin, lysosomal cystine transporter)
- MFSD12 (major facilitator superfamily domain containing 12)
- SLC1A1 (solute carrier family 1 member 1)
- SLC1A2 (solute carrier family 1 member 2)
- SLC1A4 (solute carrier family 1 member 4)
- SLC22A4 (solute carrier family 22 member 4)
- SLC3A1 (solute carrier family 3 member 1)
- SLC3A2 (solute carrier family 3 member 2)
- SLC43A2 (solute carrier family 43 member 2)
- SLC7A11 (solute carrier family 7 member 11)
- SLC7A13 (solute carrier family 7 member 13)
- SLC7A5 (solute carrier family 7 member 5)
- SLC7A9 (solute carrier family 7 member 9)

Gene list: GOBP_SULFUR_AMINO_ACID_TRANSPORT
sulfur amino acid transport
Exact source: GO:0000101
